Structure: ABprpppapa
Species: Caenorhabditis elegans
Database: WormBase anatomy annotations
Description: embryonic cell
Identifier: WBbt:0006044
Parent terms: is a embryonic cell

Genes expressed here (8):
- cnd-1 (Neurogenic differentiation factor 1): WBPaper00040986
- egl-18 (Putative transcription factor egl-18): WBPaper00004833
- elt-6 (Transcription factor elt-6): WBPaper00004833
- fkh-4 (Forkhead box protein fkh-4): WBPaper00040986
- hcp-3 (Histone H3-like centromeric protein hcp-3): enriched, WBPaper00061340 | uncertain, WBPaper00005281
- ten-1 (EGF-like domain-containing protein;Teneurin-1;Tox-GHH domain-containing protein): WBPaper00025239 | enriched, WBPaper00061340
- pal-1 (Homeobox protein pal-1): WBPaper00040986 | enriched, WBPaper00061340
- nhr-25 (Nuclear hormone receptor family member nhr-25): WBPaper00040986 | enriched, WBPaper00061340

Genes expressed here: enriched, WBPaper00061340 (295):
egc-3, rig-5, cpt-6, H12D21.10, ncam-1, sptf-3, her-1, fbxb-100, rhi-1, Y43F8B.2, F39F10.4, T09B9.1, tag-151, mig-14, F10E9.7, F54D5.5, Y48G8AL.7, T22B7.4, Y22D7AL.6, sdc-2, lir-1, his-24, igcm-3, T05H4.11, nob-1,
sto-1, F53E4.1, inx-3, wshc-5, let-4, imp-2, Y69H2.10, fbxa-120, C01G10.10, crn-3, gon-4, bath-9, kal-1, ceh-37, ogt-1, klp-19, hmg-1.1, lron-11, ivph-3, Y64G10A.7, mps-1, serp-1.1, plag-15, mig-2, eat-17,
lon-2, attf-4, ssup-72, cki-2, mnk-1, T24C4.2, duxl-1, lit-1, pmr-1, dpy-11, Y65A5A.1, ZK512.1, Y51H7C.15, K01A2.4, cutl-25, fbxl-5, Y18H1A.15, F39F10.3, F44F1.4, trap-2, sas-5, hrpa-1, irx-1, C39B5.2, frm-7,
C25F6.1, Y75B8A.18, ctf-18, haao-1, F18H3.1, Y41G9A.5, pkc-3, mfsd-10, C16B8.4, ntl-9, col-142, cya-1, che-14, trap-3, citk-2, T25G12.11, cdk-1, smu-1, ZC513.3, suf-1, pdi-2, C08B11.9, ceh-43, cgef-1, smrn-1,
H01M10.1, fbxb-15, T28C6.10, srr-9, srh-35, his-72, T23G5.3, fntb-1, F36H5.8, Y37A1A.4, hil-2, cpf-1, fbn-1, trap-4, Y51A2D.21, cyb-3, C30G12.6, swsn-4, mboa-3, let-607, sec-61.G, arrd-23, F36H5.13, unc-6, inx-2,
fbxb-10, cyn-5, srh-33, npp-6, ttc-17, Y106G6H.14, T13G4.4, ced-9, C09F9.2, dlg-1, gpch-1, npp-3, dnj-22, smc-4, T05E12.8, plk-1, swt-5, F56A8.9, bus-6, nsy-1, adt-2, lact-5, nhr-44, asp-14, clc-7,
dhs-27, Y46G5A.7, sma-1, dcap-1, F53C3.7, cle-1, toh-1, sup-26, bath-10, sym-1, F22E5.7, acly-1, sptf-1, cdc-25.2, K02B7.3, ajm-1, T28B8.1, rfc-3, ham-2, Y41D4A.3, nex-2, trap-1, sec-61.A, bed-2, fcd-2,
mom-2, trul-1, dep-1, srab-11, C06E7.4, Y47G6A.3, F57G12.1, tsp-9, sec-61.B, W06D4.3, wrt-10, cdc-48.1, kle-2, erd-2.1, ztf-6, F40G9.6, ncx-3, let-653, F52A8.1, tir-1, F35D2.3, F54H12.5, C07D10.5, afd-1, urb-1,
C02F12.8, cht-1, idh-1, polk-1, larp-5, T20F5.6, rab-33, pnk-4, nhr-120, let-418, atz-1, sas-7, Y37E3.30, knl-2, rho-1, cutl-29, C01G10.9, spd-1, M02H5.8, rei-1, dcr-1, fzr-1, fbxc-40, ret-1, C01G6.3,
T25B2.1, aspm-1, C08H9.16, sym-2, K09B3.1, klp-12, lnp-1, fbxb-101, evl-18, T22C1.5, nhr-203, T23B3.2, lin-26, Y82E9BR.1, let-23, C09F9.1, citk-1, DC2.5, del-4, cyb-1, Y48G1BL.8, F23F1.4, Y39G10AR.32, ham-1, hasp-1,
T01G1.4, kbp-4, tram-1, die-1, srh-34, ztf-29, F23B12.4, F53B3.5, htz-1, K08H2.3, prdx-2, C14B1.2, enu-3.2, clc-8, gcna-1, vav-1, egl-1, dpm-3, cdk-4, tcl-2, C35E7.5, rnr-2, srlf-31, F26A1.7, tsp-21,
R03H10.2, enu-3.1, fan-1, ifbp-1, Y82E9BR.17, rnr-1, par-3, T13G4.1, glit-1, nhr-123, gtnt-49, tmem-39, fah-1, abhd-14, gpn-1, cpg-24, ceh-99, Y51H4A.1, sex-1, col-141
